Organism: Xenopus tropicalis
Source: Gene Ontology annotations
Aspect: biological process
Evidence codes: IEA electronic annotation

Genes annotated directly (1):
- nip7 (NIP7, nucleolar pre-rRNA processing protein): acts upstream of or within, IEA

Further genes annotated to more specific terms (24):
rps14, abt1, mdn1, eral1, nop53, rps28, efl1, ngrn, rrp7a, sbds, brix1, eif6, ddx28, pwp2, znf574, mtg1, mrto4, mrm2, mterf3, mterf4, rpf2, rpsa, rcc1l, gtpbp10

GO term: ribosome assembly
The aggregation, arrangement and bonding together of the mature ribosome and of its subunits.
Identifier: GO:0042255
Parent terms: is a membraneless organelle assembly; part of ribosome biogenesis
Child terms with annotated genes: ribosomal large subunit assembly (10); ribosomal small subunit assembly (7); cytosolic ribosome assembly (5); mitochondrial ribosome assembly (8)
